# SAP30-DT (SAP30 divergent transcript)

Organism: Homo sapiens
Source: LncTarD

Positively regulated targets (1):
- PDK4 (pyruvate dehydrogenase kinase 4): Steatosis, ceRNA(miR-15b-5p), cell proliferation(-); PMID 31330194
